Disease: 17q23.1q23.2 microdeletion syndrome
Species: Homo sapiens
Database: Orphanet rare diseases and associated genes
Description: 17q23.1q23.2 microdeletion syndrome is a recently described syndrome characterized by developmental delay, microcephaly, short stature, heart defects and limb abnormalities.
Identifier: ORPHA:261279
Parent terms: is a Partial deletion of the long arm of chromosome 17 syndrome

Associated genes (1):
- TBX4 (T-box transcription factor 4): role in the phenotype, PMID:21271665
